# generalized dystonia

Organism: Xenopus tropicalis
Source: Alliance of Genome Resources disease annotations
Evidence codes: IEA electronic annotation

A dystonia that affects most or all of the body.

Associated genes (2):
- cacna1a (calcium channel, voltage-dependent, P/Q type, alpha 1A subunit): implicated via orthology, IEA based on Cacna1a (Mmu)
- tor1a (torsin family 1, member A (torsin A)): implicated via orthology, IEA based on TOR1A (Hsa)

Further genes annotated to more specific terms (5):
- hpca (hippocalcin)
- thap1 (THAP domain containing, apoptosis associated protein 1)
- tor1b (torsin family 1, member B (torsin B))
- tor2a (torsin family 2, member A)
- tubb4a (tubulin beta 4A class IVa)

Identifier: DOID:0050835
Synonyms: fragments of torsion dystonia; idiopathic familial dystonia; idiopathic non-familial dystonia; symptomatic torsion dystonia
Parent terms: is a dystonia
Child terms with annotated genes: Dystonia Musculorum Deformans (6)
